Organism: Macaca mulatta
Source: Gene Ontology annotations
Aspect: molecular function
Evidence codes: IBA biological aspect of ancestor

Genes annotated directly (1):
- ABHD15 (abhydrolase domain containing 15): enables, IBA

Further genes annotated to more specific terms (6):
- ABHD1 (abhydrolase domain containing 1)
- ABHD2 (abhydrolase domain containing 2, acylglycerol lipase)
- AADAC (arylacetamide deacetylase)
- CEL (carboxyl ester lipase)
- ABHD3 (abhydrolase domain containing 3, phospholipase)
- SIAE (sialic acid acetylesterase)

GO term: short-chain carboxylesterase activity
Catalysis of the reaction: a carboxylic ester + H2O = an alcohol + a carboxylic anion, where the carboxylic chain has 8 or fewer carbon atoms.
Identifier: GO:0034338
Parent terms: is a carboxylic ester hydrolase activity
Child terms with annotated genes: acetylesterase activity (6)
